# Cancer cell, Gall bladder, Gallbladder Cancer

Organism: Homo sapiens
Source: CellMarker 2.0
Tissue: Gall bladder
Condition: Gallbladder Cancer

Marker genes (1):
- APOBEC3A (apolipoprotein B mRNA editing enzyme catalytic subunit 3A): experiment (PMID 35020946)

Cell Ontology: CL:0001064
Papers: Transcriptional repression and apoptosis influence the effect of APOBEC3A/3B functional polymorphisms on biliary tract cancer risk. International journal of cancer 2022 (PMID 35020946)
